Mesenchymal Stem cell:Corneal Endothelium
Homo sapiens, Enrichr library CellMarker Augmented 2021

Set type: marker genes of a cell type
Resource: http://biocc.hrbmu.edu.cn/CellMarker/

Genes (97):
LOX, IKBIP, NRP1, ARSJ, ANTXR2, MYOF, TIMP1, EHD2, VCL, BICC1, SRPX2, BNC2, PLAT, FSTL1, CCDC80, TWIST2, TGFBI, COL6A2, PDGFC, SYDE1, HEG1, FAP, RECK, RAB34, COL4A2,
NID2, CRTAP, LTBP2, CALU, EVC, HAS2, PKD2, ANO6, SRPX, EMP1, ANXA2, PLAU, MMP2, SHC1, ANXA5, TGFB1I1, TPM4, TNC, ITGA5, CAV1, NID1, ITGB3, TFPI2, TRAM2, MSN,
CRIM1, FNDC3B, ELK3, CAPN2, DAB2, GNG11, AXL, COL5A2, PTX3, MSRB3, SERPINE1, IGFBP7, CLIC4, ITGB1, TWSG1, ADAMTS12, ACVR1, SPARC, FN1, VIM, GPX8, FBN1, CYBRD1, EXT2, MRC2,
FLNA, THBS1, TUBB6, VEGFC, TPM2, LGALS1, CLMP, FOXC2, F2R, CORO1C, NNMT, ADAMTSL1, PAPPA, MMP1, TIMP2, COL8A1, APCDD1L, COL4A1, LOXL2, ANXA1, ADAM12, MMP14
